Intrahepatic Cholestasis
Homo sapiens, Enrichr library DisGeNET

Set type: genes associated with a disease
Resource: https://www.disgenet.org

Genes (34):
ABCB11 ABCB4 ABCC2 AKR1D1 AMACR AP1S1 ATP8B1 CXCL2 CYP7B1 EGR1 ENTPD1 ESR2 GPD2 HLA-DQB1 HLA-DRB1 HSD3B7 JAG1 MAF MAFG NR0B2 NR1H4 NR1I2 NR1I3 SC5D SERPINA1
SHBG SLC22A1 SLC22A2 SLC25A13 STAT3 TEK TJP2 TMPRSS6 UTP4
